Organism: Homo sapiens
Source: Rat Genome Database Pathway Ontology annotations
Evidence codes: EXP inferred from experiment

Genes annotated directly: EXP from SMPDB (29):
AKR1C3, ALOX12, ALOX12B, ALOX15, ALOX15B, ALOX5, CBR1, CYP2B6, CYP2C8, CYP2E1, CYP2J2, CYP2U1, CYP4A11, CYP4F2, CYP4F3, CYP4F8, EPHX2, GGT1, GPX1, LTA4H, LTC4S, PLA2G4B, PRXL2B, PTGDS, PTGES,
PTGIS, PTGS1, PTGS2, TBXAS1

Pathway: leukotriene C4 synthase deficiency pathway
An autosomal recessive condition resulting from alteration in leukotriene C4 synthesis due to defects in the LTC4 synthase gene.
Identifier: PW:0002491
Synonyms: LTC4 synthase deficiency pathway
Parent terms: is a inborn error of metabolism pathway
